# negative regulation of epithelial cell proliferation

Organism: Xenopus tropicalis
Source: Gene Ontology annotations
Aspect: biological process
Evidence codes: IBA biological aspect of ancestor

Any process that stops, prevents or reduces the rate or extent of epithelial cell proliferation.

Genes annotated directly (2):
- cdkn1b (cyclin-dependent kinase inhibitor 1B (p27, Kip1)): involved in, IBA
- cdknx (cyclin-dependent kinase inhibitor xic1): involved in, IBA

Further genes annotated to more specific terms (4):
cav1, tnmd, cnmd, cav2

Identifier: GO:0050680
Synonyms: down regulation of epithelial cell proliferation; down-regulation of epithelial cell proliferation; downregulation of epithelial cell proliferation
Parent terms: is a negative regulation of cell population proliferation; is a regulation of epithelial cell proliferation
Regulates: negatively regulates epithelial cell proliferation
Child terms with annotated genes: negative regulation of endothelial cell proliferation (4)
